Compound: IRAK4i-2
Species: Homo sapiens
Database: Probes & Drugs

Targets (11):
- CDK9 (cyclin dependent kinase 9): biochemical pActivity 6.01
- FLT3 (fms related receptor tyrosine kinase 3): biochemical pActivity 6.75
- HTR2B (5-hydroxytryptamine receptor 2B): biochemical pActivity 6.29
- IRAK4 (interleukin 1 receptor associated kinase 4): inhibitor; biochemical pActivity 8.52; cellular pActivity 8.48
- JAK1 (Janus kinase 1): biochemical pActivity 6.55
- JAK2 (Janus kinase 2): biochemical pActivity 6.31
- LRRK2 (leucine rich repeat kinase 2): biochemical pActivity 5.28; cellular pActivity 5.28
- MAP4K4 (mitogen-activated protein kinase kinase kinase kinase 4): biochemical pActivity 6.17
- MINK1 (misshapen like kinase 1): biochemical pActivity 6.06
- NTRK1 (neurotrophic receptor tyrosine kinase 1): biochemical pActivity 4.96
- NTRK2 (neurotrophic receptor tyrosine kinase 2): biochemical pActivity 5.25; cellular pActivity 5.11
